Organism: Mus musculus
Source: PANTHER Pathway, Enrichment Map gene sets
Note: members projected from human orthologs

Genes (45):
Gtf2a1l, Gtf2h1, Gtf2f1, Prkar1a, Gtf2a2, Taf4, Gtf2h4, Polr2e, Prkar2b, Prkar1b, Polr2h, Polr2c, Brf1, Taf12, Taf9, Brf2, Taf8, Taf1c, Gtf2f2, Tbp, Tbpl2, Creb3l1, Psmc3ip, Creb3l2, Taf6,
Cfap20, Ttf1, Creb3l3, Prkar2a, Mterf2, Taf2, Creb3l4, Gtf2e1, Tbpl1, Gtf2a1, Gtf2h3, Gtf2e2, Taf9b, Taf7, Ep300, Gtf2b, Taf11, Polr2f, Ttf2, Crebbp

Pathway: Transcription regulation by bZIP transcription factor
Identifier: P00055
